Acute lung injury/Acute respiratory distress syndrome (ARDS)
Homo sapiens, DisGeNET, all sources

UMLS: C4534309
Class: Disease or Syndrome

Score below 0.1, mostly text-mined (12):
- NFE2L2 (NFE2 like bZIP transcription factor 2)
- ACE (angiotensin I converting enzyme)
- S1PR3 (sphingosine-1-phosphate receptor 3)
- EDN1 (endothelin 1)
- FGF7 (fibroblast growth factor 7)
- GABPA (GA binding protein transcription factor subunit alpha)
- IRF1 (interferon regulatory factor 1)
- MARCKS (myristoylated alanine rich protein kinase C substrate)
- MYLK (myosin light chain kinase)
- TNFAIP3 (TNF alpha induced protein 3)
- SPHK1 (sphingosine kinase 1)
- KEAP1 (kelch like ECH associated protein 1)
